Disease: orofaciodigital syndrome XVII
Species: Xenopus tropicalis
Database: Alliance of Genome Resources disease annotations
Description: An orofaciodigital syndrome that has material basis in homozygous mutation in the INTU gene on chromosome 4q28.
Identifier: DOID:0080289
Synonyms: OFD17; OFDS XVII; oral-facial-digital syndrome, type XVII; OROFACIODIGITAL SYNDROME 17
Parent terms: is a autosomal recessive disease; is a orofaciodigital syndrome
Evidence codes: IEA electronic annotation

Associated genes (1):
- intu (inturned planar cell polarity protein): implicated via orthology, IEA based on INTU (Hsa)
